# biotinidase activity (GO:0047708)

Organism: Homo sapiens
Source: miEAA, GO Annotations indirect mature

microRNAs (40):
hsa-miR-5584-3p, hsa-miR-302f, hsa-miR-6893-5p, hsa-miR-570-3p, hsa-miR-4649-3p, hsa-miR-4478, hsa-miR-2467-3p, hsa-miR-664a-3p, hsa-miR-3929, hsa-miR-6837-3p, hsa-miR-4729, hsa-miR-148a-5p, hsa-miR-4257, hsa-miR-1827, hsa-miR-219b-3p, hsa-miR-30d-3p, hsa-miR-367-5p, hsa-miR-6125, hsa-miR-6516-5p, hsa-miR-1247-3p, hsa-miR-940, hsa-miR-30e-3p, hsa-miR-4652-3p, hsa-miR-3620-3p, hsa-miR-664b-3p,
hsa-miR-340-5p, hsa-miR-4670-3p, hsa-miR-4743-3p, hsa-miR-1267, hsa-miR-7160-5p, hsa-miR-30a-3p, hsa-miR-6499-3p, hsa-miR-4722-5p, hsa-miR-5696, hsa-miR-3942-3p, hsa-miR-6808-5p, hsa-miR-5100, hsa-miR-10b-3p, hsa-miR-579-3p, hsa-miR-4768-3p
